juvenile myoclonic epilepsy
Mus musculus, Rat Genome Database disease ontology annotations

A adolescence-adult electroclinical syndrome that is characterized by brief, involuntary twitching of a muscle or a group of muscles (myoclonus) early in the morning with onset between 12 and 18 years.

Identifier: DOID:4890
Synonyms: Adolescent Myoclonic Epilepsies; Adolescent Myoclonic Epilepsy; EJM; impulsive petit mal; Impulsive Petit Mal Epilepsy; Janz Impulsive Petit Mal
Parent terms: is a adolescence-adult electroclinical syndrome; is a Myoclonic Epilepsies
Child terms with annotated genes: juvenile myoclonic epilepsy 10 (1); Idiopathic Generalized Epilepsy 11 (1); Idiopathic Generalized Epilepsy 13 (1); Idiopathic Generalized Epilepsy 7 (3)
Evidence codes: IAGP association of genotype and phenotype; ISO sequence orthology

Genes annotated directly (7):
- Brd2 (bromodomain containing 2): ISO PMID:12830434
- Cacnb4 (calcium channel, voltage-dependent, beta 4 subunit): ISO from CTD PMID:10762541
- Caprin1 (cell cycle associated protein 1): ISO from ClinVar PMID:25741868
- Efhc1 (EF-hand domain (C-terminal) containing 1): IAGP from MouseDO; ISO from CTD; ISO from ClinVar PMID:16839746 | susceptibility, ISO from OMIM
- Gabra1 (gamma-aminobutyric acid type A receptor subunit alpha 1): ISO from CTD; ISO from ClinVar PMID:28492532
- Jrk (JRK helix-turn-helix protein): ISO from CTD PMID:11463517
- Prkd1 (protein kinase D1): IAGP from MouseDO

Further genes annotated to more specific terms (4):
Chrna7, Cilk1, Clcn2, Scn3a
